cGMP transport (GO:0070731)
Homo sapiens, miEAA, GO Annotations indirect mature

microRNAs (51):
- hsa-miR-1199-3p
- hsa-miR-1224-3p
- hsa-miR-1226-5p
- hsa-miR-1229-3p
- hsa-miR-1273h-3p
- hsa-miR-129-5p
- hsa-miR-1304-5p
- hsa-miR-1343-5p
- hsa-miR-185-3p
- hsa-miR-185-5p
- hsa-miR-188-5p
- hsa-miR-1914-3p
- hsa-miR-2467-3p
- hsa-miR-3150a-3p
- hsa-miR-3166
- hsa-miR-3175
- hsa-miR-3184-5p
- hsa-miR-3622a-3p
- hsa-miR-3622b-3p
- hsa-miR-423-5p
- hsa-miR-4254
- hsa-miR-4306
- hsa-miR-4308
- hsa-miR-4323
- hsa-miR-4644
- hsa-miR-4675
- hsa-miR-4741
- hsa-miR-4758-3p
- hsa-miR-4771
- hsa-miR-491-5p
- hsa-miR-499b-5p
- hsa-miR-5194
- hsa-miR-610
- hsa-miR-634
- hsa-miR-6510-5p
- hsa-miR-6731-5p
- hsa-miR-6734-5p
- hsa-miR-6738-5p
- hsa-miR-6763-5p
- hsa-miR-6805-5p
- hsa-miR-6820-5p
- hsa-miR-6825-5p
- hsa-miR-6834-5p
- hsa-miR-6846-5p
- hsa-miR-6848-5p
- hsa-miR-766-3p
- hsa-miR-8085
- hsa-miR-873-3p
- hsa-miR-935
- hsa-miR-939-5p
- hsa-miR-98-5p
